Disease: ataxia-oculomotor apraxia 3
Species: Xenopus laevis
Database: Alliance of Genome Resources disease annotations
Description: An autosomal recessive cerebellar ataxia that is characterized by poor coordination and balance (ataxia) that worsen over time and that has material basis in homozygous mutation in the PIK3R5 gene on chromosome 17p13.
Identifier: DOID:0060557
Synonyms: AOA3; ataxia with oculomotor apraxia type 3; PIK3R5-RELATED CONDITION
Parent terms: is a autosomal recessive cerebellar ataxia; is a apraxia; is a ataxia telangiectasia; is a Hereditary Eye Diseases
Evidence codes: IEA electronic annotation

Associated genes (2):
- pik3r5.L (phosphoinositide-3-kinase regulatory subunit 5 L homeolog): implicated via orthology, IEA based on PIK3R5 (Hsa)
- pik3r5.S (phosphoinositide-3-kinase regulatory subunit 5 S homeolog): implicated via orthology, IEA based on PIK3R5 (Hsa)
